# CEBPD (CCAAT enhancer binding protein delta)

Organism: Homo sapiens
Source: ChEA3, GTEx co-expression library
Content: the 300 genes whose expression follows the factor's most closely across GTEx samples

Co-expressed genes (300):
NFIL3, SPIDR, TNFRSF1A, RELA, PNRC1, IFITM3, OSMR, CCDC71L, SERPING1, KLF9, MAFF, EVA1C, PTPN12, C1R, RBMS1, STK3, TGIF1, LINC01265, CEBPB, STAT3, FOSL2, PLSCR1, C1S, RBM7, GADD45B,
STOM, NOD1, ARV1, EVC2, TMEM35B, SBNO2, NNMT, FGF7, SRSF3, SLC39A1, RBMS3, TBC1D2B, EML3, HDAC7, CDKN1A, CCNL1, TMEM255B, C11orf96, DCUN1D3, MED30, MLST8, PML, ADAMTS1, LANCL2, RAP1B,
BTRC, DYNLL2, JUNB, ADAMTS9, CBLB, CALHM2, ABCA6, ECE1, BMP1, DEPP1, PHC2, C6orf136, HIPK3, WTAP, CRISPLD2, DENND6A, ARNT, ADAMTS9-AS2, ZNF343, EVI5L, TNS2, TSC22D3, CLCN3, PHLDB2, STING1,
NF2, RNF217, PDPK1, WBP1L, NXT1, TGFBR2, TNIP2, C1RL, LTBR, AGPAT3, SRSF4, MAP3K8, MSH2, RDH10-AS1, KIF21A, ZFP36L2, IGFBP4, SHC1, PODN, SPRY1, RNF122, GDPD1, ABL1, DPYD, BCL3,
MCMBP, TSPYL1, TSPAN4, FOXRED2, LATS2, GSK3B, PRKCZ, RASL11A, RALGPS1, TMEM161B-DT, ADCY3, PPIL4, YWHAE, AGGF1, CRTC3, ACSL6, PPRC1, KIF3A, SERTAD3, VMP1, STEAP4, ATP5IF1, GJA4, TGFBR3, RBPMS-AS1,
SPATA2, PLSCR3, NAP1L4, FAM169A, CSRNP1, KIF1B, DSE, MAPK9, PKM, IFI16, RNFT2, INAFM1, FBXL12, SNORA70, CHSY1, MAP3K3, ZFAND5, MAP7D2, LINC00222, SLFN11, IER5L, MAPT, ARL13B, ACBD5, SOX17,
CPEB3, A4GALT, FBXO45, EIPR1, RNASE4, ZFP36, TRIM37, DBNDD1, NFS1, BRI3BP, RDH10, LSM14B, NEURL1, ATF7, RAB34, CSMD1, RIMKLA, ADORA1, SERTAD1, NDRG4, DCTN1, DNAJC5, ADAMTSL4, ARID5B, PEX11B,
USP5, CMAS, RNF187, ATPAF1, RABL6, PXN, ZNF263, FNDC3B, OLA1, ASF1A, HDHD2, PTPA, APOL3, ZBTB16, TSN, ALDH5A1, LAMA2, MANEAL, MIR600HG, PGBD5, VPS26B, NFKBIZ, CNNM1, FUNDC1, PPP2R2C,
AP3M2, ABCA9, TULP4, FGF10, ABHD10, SCARF2, TFE3, IL1R1, PLSCR4, NFATC4, NTPCR, PER1, KLF6, AASS, NDRG3, FPGS, MAP3K9, TCEAL5, RAB11FIP4, PLEKHG2, THOP1, RHBDF1, PLEKHB2, NID1, CALM1,
CBX1, ACKR1, CDK5R1, SNHG33, FAM20C, LCMT1, AHR, OSBPL5, NFKBIA, STRBP, MICA, FOXRED1, FAM217B, ATP11C, CKAP5, SOX13, COLGALT1, EIF4E, SLC4A1AP, RPS6KL1, TLDC2, ATXN7L3B, PIK3CA, RAB3IP, FSD1,
AASDHPPT, EPB41L1, GPI, MKKS, ROGDI, PHYHIPL, KLF7, KLHDC10, BNIP2, ATP6V1D, FAM135B, SCAMP5, DTWD1, IRF2BPL, ATP6V0E2, IQSEC2, CDIP1, EVA1B, CACNG7, CLCF1, MGAT1, RNF157, ANK2, EFR3B, PEAR1,
RALYL, LINC01649, PITHD1, GOLPH3, GHITM, PROCR, KCNQ2, NACC1, PICALM, IL13RA1, CCDC106, WSB2, ASIC1, NR4A2, OTUD6B-AS1, BRINP1, TNIK, NDUFS3, CTDSP1, IFITM1, PAK6, PNMA8A, ATP6V1A, DNAJC28, MAP3K6
